GAD Gene-Disease Associations
Organism: Homo sapiens
Source: Harmonizome
Gene-disease associations curated from genetic association studies

## vasodilation during pregnancy
disease cluster belonging to disease group cardiovascular (Genetic Association Database)
Genes: NOS3

## asthma; dermatitis, atopic; rhinitis, allergic
disease cluster belonging to disease group immune (Genetic Association Database)
Genes: TAP1

## hypertension; myocardial infarction; stroke
disease cluster belonging to disease group cardiovascular (Genetic Association Database)
Genes: ADRB1, ADRB2

## diarrhea; leukopenia; mucositis
disease cluster belonging to disease group unknown (Genetic Association Database)
Genes: DPYD, MTHFR, TYMS

## hypertrophy, left ventricular; left ventricular hypertrophy; ventricular remodeling
disease cluster belonging to disease group cardiovascular (Genetic Association Database)
Genes: ACE, AGT, AGTR1

## birth weight; fetal growth retardation; placental insufficiency; pre-eclampsia
disease cluster belonging to disease group metabolic (Genetic Association Database)
Genes: MTHFD1, MTR, MTRR

## alzheimer disease; alzheimer's disease; disorders
disease cluster belonging to disease group neurological (Genetic Association Database)
Genes: APOE

## spinal ossification
disease cluster belonging to disease group unknown (Genetic Association Database)
Genes: ESR1, IL1A, IL1B, PTH, VDR

## thalasemia, alpha
disease cluster belonging to disease group hematological (Genetic Association Database)
Genes: HBA1

## adrenal gland neoplasms; adrenal neoplasm; neoplasms, multiple primary; paraganglioma; pheochromocytoma
disease cluster belonging to disease group cancer (Genetic Association Database)
Genes: RET, SDHB, SDHD, VHL

## colonic diseases; crohn disease; ileal diseases
disease cluster belonging to disease group immune (Genetic Association Database)
Genes: IRGM, NKX2-3, PTPN2

## gastritis; glucose metabolism disorders; helicobacter infections; stomach neoplasms
disease cluster belonging to disease group cancer (Genetic Association Database)
Genes: PPARG

## reduced risk of osteoporotic fractures case control study
disease cluster belonging to disease group other (Genetic Association Database)
Genes: MTHFR

## accelerated idioventricular rhythm; arrhythmias, cardiac; myocardial infarction; reperfusion injury; tachycardia, ventricular; ventricular fibrillation
disease cluster belonging to disease group unknown (Genetic Association Database)
Genes: ACE

## adenoma, acidophil; adenoma, chromophobe; pituitary neoplasms
disease cluster belonging to disease group cancer (Genetic Association Database)
Genes: GNAI2, GNAS

## carcinoma, squamous cell; neoplasm recurrence, local; oropharyngeal neoplasms
disease cluster belonging to disease group cancer (Genetic Association Database)
Genes: BCL2

## arteriosclerosis; thrombosis
disease cluster belonging to disease group cardiovascular (Genetic Association Database)
Genes: F2

## fractures, bone; rett syndrome; seizures
disease cluster belonging to disease group unknown (Genetic Association Database)
Genes: MECP2

## growth hormone responsiveness
disease cluster belonging to disease group metabolic (Genetic Association Database)
Genes: GHR

## carcinoma, squamous cell; cell transformation, neoplastic; genomic instability; leukoplakia, oral; mouth neoplasms; precancerous conditions
disease cluster belonging to disease group cancer (Genetic Association Database)
Genes: TP53

## familial premature myocardial infarction.
disease cluster belonging to disease group cardiovascular (Genetic Association Database)
Genes: THSD1

## hemochromatosis; liver diseases
disease cluster belonging to disease group hematological (Genetic Association Database)
Genes: HFE, SLC40A1

## carotid stenosis; recurrence
disease cluster belonging to disease group cardiovascular (Genetic Association Database)
Genes: ESR1

## gallbladder cancer
A biliary tract cancer that is located_in the gallbladder. (Human Disease Ontology, DOID_3121)
Genes: APOB

## heart septal defects
Genes: HAND1

## asthma; dermatitis, atopic; rhinitis, allergic, seasonal
disease cluster belonging to disease group immune (Genetic Association Database)
Genes: FLG

## liver cancer; lymphoma
disease cluster belonging to disease group cancer (Genetic Association Database)
Genes: HLA-DQB1, HLA-DRB1

## slow coronary flow
disease cluster belonging to disease group cardiovascular (Genetic Association Database)
Genes: NOS3

## adenocarcinoma; carcinoma, giant cell; carcinoma, large cell; carcinoma, non-small-cell lung; carcinoma, squamous cell; lung neoplasms; neoplasm recurrence, local
disease cluster belonging to disease group cancer (Genetic Association Database)
Genes: EGFR, KRAS

## femoral neck fractures; fractures, bone; osteoporosis, postmenopausal; spinal fractures
disease cluster belonging to disease group unknown (Genetic Association Database)
Genes: LRP5, LRP6

